# PMC10486691__F6

Organism: Homo sapiens
Source: Harmonizome dataset PFOCR Pathway Figure Associations 2024
Set type: pathway
Association: protein-pathway associations extracted from figures in published literature
Measurement: association by literature curation

Association of EN2 with ERBB, insulin, BCR-ABL and JAK signaling (Pathway Figure Optical Character Recognition, )

Genes (23):
- BAD (BCL2 associated agonist of cell death)
- CBL (Cbl proto-oncogene)
- CRK (CRK proto-oncogene, adaptor protein)
- CRKL (CRK like proto-oncogene, adaptor protein)
- EIF4E2 (eukaryotic translation initiation factor 4E family member 2)
- GAB1 (GRB2 associated binding protein 1)
- GAB2 (GRB2 associated binding protein 2)
- GFAP (glial fibrillary acidic protein)
- GRB2 (growth factor receptor bound protein 2)
- JUN (Jun proto-oncogene, AP-1 transcription factor subunit)
- MCL1 (MCL1 apoptosis regulator, BCL2 family member)
- MDM2 (MDM2 proto-oncogene)
- MTOR (mechanistic target of rapamycin kinase)
- MYC (MYC proto-oncogene, bHLH transcription factor)
- PIM1 (Pim-1 proto-oncogene, serine/threonine kinase)
- PTPN1 (protein tyrosine phosphatase non-receptor type 1)
- RAPGEF1 (Rap guanine nucleotide exchange factor 1)
- SORBS1 (sorbin and SH3 domain containing 1)
- STAT1 (signal transducer and activator of transcription 1)
- STAT2 (signal transducer and activator of transcription 2)
- STAT3 (signal transducer and activator of transcription 3)
- STAT4 (signal transducer and activator of transcription 4)
- STAT6 (signal transducer and activator of transcription 6)

Study: PMC10486691
Link: https://pfocr.wikipathways.org/figures/PMC10486691__F6.html
